# mRNA decay by 3' to 5' exoribonuclease

Organism: Rattus norvegicus
Source: Reactome, Enrichment Map gene sets
Note: members projected from human orthologs

Genes (16):
- Dcps (decapping enzyme, scavenger)
- Dis3 (DIS3 exosome endoribonuclease and 3'-5' exoribonuclease)
- Exosc1 (exosome component 1)
- Exosc2 (exosome component 2)
- Exosc3 (exosome component 3)
- Exosc4 (exosome component 4)
- Exosc5 (exosome component 5)
- Exosc6 (exosome component 6)
- Exosc7 (exosome component 7)
- Exosc8 (exosome component 8)
- Exosc9 (exosome component 9)
- Hbs1l (HBS1-like translational GTPase)
- Nt5c3b (5'-nucleotidase, cytosolic IIIB)
- Skic2 (SKI2 subunit of superkiller complex)
- Skic3 (SKI3 subunit of superkiller complex)
- Skic8 (SKI8 subunit of superkiller complex)

Identifier: R-RNO-429958.1
